# Neutral lipid storage disease

Organism: Homo sapiens
Source: Enrichr library Jensen DISEASES
Set type: genes associated with a disease
Resource: http://diseases.jensenlab.org/

Genes (12):
PNPLA2 MBOAT2 ABHD5 LPIN1 ETFB PLIN2 ETFDH PLIN1 PNPLA8 AADAC AWAT1 ABCA12
